Organism: Homo sapiens
Source: DisGeNET, curated associations
Class: Disease or Syndrome

Associated genes (404):
ABCB1, CA3, NAT2, CYP2E1, GPT, GSTM1, HLA-B, MIR122, GSTT1, CYP2B6, HLA-DRB1, ABCC2, IL1B, NFE2L2, NR1I2, GSTM2, TNF, ALB, HLA-A, IL4, IL6, APOA1, CYP2C19, CYP2C9, GSTP1,
HMGB1, IL1A, KRT18, NR1I3, AHR, APOE, CPS1, CRP, CYP1A2, CYP3A4, GADD45A, NR5A2, HLA-DQB1, CXCL10, ABCC1, PON1, PPARA, PTGS2, SLPI, SOD2, SPP1, NR0B2, UGT1A9, MIRLET7B, MIR192,
ACTB, ACTN4, ADAM8, AGT, ALDH9A1, ALDOB, AMBP, ANXA2, ANXA6, APOH, ARG1, ARNT, BAX, BDH1, BDKRB2, BLVRB, BTD, SERPING1, C3, CANX, CAT, SERPINA6, CDC25B, CDS1, CHRM3,
CKB, CLU, COL3A1, CP, CSF3, CTNNB1, CTSE, CYP2A6, CYP8B1, DBT, DDB1, DHFR, DLAT, DSC2, E2F1, ECHS1, EIF4EBP2, CELA1, ENO1, EPHX1, ERN1, F3, ACSL1, FASN, FGA,
FLT1, FMO3, GC, GDI1, GCLC, GCLM, GOT1, GPD1, GRK4, CXCL1, GSN, GSR, GSTA4, GSTM3, GSTM4, HADHA, CFH, HMOX1, HPD, HPX, HRH2, HSPA5, IFNA2, IFNG, IGF1,
IL11, IL17A, IL18, IRAK1, ITPR1, JUND, KNG1, KRT8, LBP, LCN2, LGALS3, FADS1, LTF, MAT1A, DNAJB9, MDH1, ME1, MAP3K5, MMP2, MMP9, MST1, MST1R, MTHFR, NDUFS3, NME2,
NOTCH1, PNP, OGDH, P4HB, PAH, PC, PCOLCE, PCYT1A, PDK4, PGM1, PLAT, PLG, PLS3, POLG, POLR2G, MED1, PRKCD, PRKDC, PYGL, PZP, RASA1, RBP1, S100A11, CCL2, SHC1,
SOD1, SOD3, SORD, SORL1, SRP72, SULT1E1, SULT2B1, SUOX, TALDO1, TBXA2R, TF, NR2F2, TGFBR1, TLR5, CCT3, TTR, COL14A1, VEGFA, VIM, VWF, TUBA1A, IL1R2, REEP5, USP5, ACOX3,
TAGLN2, PEX11A, GGH, WASL, SELENBP1, F2RL3, RGN, AIFM1, FCMR, LRAT, NREP, ADIPOQ, SLC22A8, FADS2, GSTO1, ATG5, GDA, EDEM1, PUM1, PAN2, XYLB, NR1H4, ABI1, NR1H3, ACTR3,
AASS, BPNT1, TUBB4B, CAP1, PDLIM5, PNRC1, IMMT, RIPK3, PARK7, CCT5, GANAB, BRD4, PANX1, HACL1, SLC13A4, HAVCR1, EIF2AK1, ERLEC1, CFAP20, NOX4, IL22, TMED7, LAP3, HAO2, ATP6V1D,
DHRS7, SPIN2A, OCIAD1, TMEM38B, ECHDC1, DNAJC12, MCCC1, COQ9, SENP2, TCTN1, UBA5, UNC93B1, MAP1LC3B, SESN2, SLC10A7, TMEM164, TMEM117, DGAT2, ATOH8, CADPS2, SNX18, RDH13, SGF29, SLC25A29, MTPN,
CCDC80, NFXL1, ALDH1L2, PPTC7, ZDHHC23, PTF1A, H19, MALAT1, MIRLET7C, MIRLET7D, MIRLET7G, MIRLET7I, MIR100, MIR107, MIR10A, MIR10B, MIR1-1, MIR125B1, MIR125B2, MIR130A, MIR130B, MIR132, MIR141, MIR142, MIR143,
MIR148A, MIR149, MIR150, MIR152, MIR17, MIR18A, MIR181C, MIR188, MIR191, MIR193A, MIR194-1, MIR19A, MIR200C, MIR21, MIR210, MIR217, MIR218-1, MIR22, MIR221, MIR222, MIR23A, MIR23B, MIR27B, MIR29B2, MIR29C,
MIR301A, MIR30A, MIR30B, MIR320A, MIR34A, MIR34C, MIR93, MIR99A, SULT1C3, MIR328, MIR335, MIR337, MIR338, MIR342, MIR345, MIR367, MIR361, MIR378A, MIR423, MIR362, MIR452, MIR410, MIR193B, MIR497, MIR499A,
MIR503, MIR505, MIR483, MIR484, MIR455, MIR33B, MIR421, MIR532, MIR574, MIR589, MIR592, MIR625, MIR627, MIR629, MIR651, MIR660, CCR2, MIR766, MIR744, MIR877, MIR885, MIR1468, MIR1246, MIR1247, MIR1249,
MIR1307, MIR1306, MIR1285-1, MIR1291, MIR1260A, MIR1304, MIR1290, MIR1303, MIR764, MIR378C, MIR1260B, MIR3615, MIR4448, MIR4507, MIR151B, MIR4516, MIR378I, MIR3591, MIR4492, MIR1343, MIR5588, MIR5196, MIR6815, MIR6852, MIR7704,
MIR4433B, MIR7977, MIR1273H, MIR6741

Disease: Drug-Induced Liver Disease
UMLS: C0860207
